Organism: Candidozyma auris
Source: Gene Ontology annotations
Aspect: biological process
Evidence codes: IEA electronic annotation

Genes annotated directly: acts upstream of or within, IEA (5):
B9J08_000485 B9J08_000529 B9J08_002401 B9J08_003765 B9J08_004691

Further genes annotated to more specific terms (1):
- CDC10 (septin CDC10)

GO term: ascospore-type prospore membrane formation
The process in which the nascent membrane forms at the meiotic outer plaque and grows until closure occurs and forespores, or prospores, are formed.
Identifier: GO:0032120
Synonyms: forespore membrane biosynthesis; forespore membrane formation; FSM assembly; FSM biosynthesis; FSM formation
Parent terms: is a developmental process involved in reproduction; is a cellular component assembly involved in morphogenesis; is a membrane assembly; is a meiotic cell cycle process; part of ascospore-type prospore assembly
Child terms with annotated genes: spore membrane bending pathway (1)
